# Hypoglycemia

Organism: Homo sapiens
Source: Enrichr library DisGeNET
Set type: genes associated with a disease
Resource: https://www.disgenet.org

Genes (231):
NUBPL, SAMD9, REN, SIAH2, NDUFS3, TANGO2, PCK2, H6PD, DHDDS, CALD1, LRPPRC, GPC4, NDUFAF4, PROP1, NDUFAF5, AKT3, DNMT1, GCK, PRL, PIK3CG, CYP2C9, SOD2, KCNQ1, MCCC2, ALDOB,
AVP, MLYCD, NFE2L2, LHX4, PNMT, DCAF1, UQCRQ, NDUFAF3, PIK3CD, IGF1, ACE, TGM2, GHRHR, HNF1A, RNF125, HIF1A, CDON, ACADL, FAH, TMEM126B, G6PC1, GABPA, SLC39A14, ACADM, TBPL2,
SOCS3, KCNA3, PIK3CB, CHPT1, TRH, SERAC1, DPP4, WWOX, IL6, WDR11, VEGFA, NDUFS1, PPARA, TXNIP, SETD2, HGH1, NR3C1, SLC2A3, DGUOK, NR1H4, IGFBP6, DBT, LOC102723407, SLC2A2, MTOR,
SOCS7, ETFA, TP53, TXNRD1, BCKDHB, GYS1, NR3C2, ACAD9, SLC52A1, PCCA, IRS2, SMAD3, INSM2, ADIPOQ, ROBO1, GCG, BCS1L, HNF4A, MPI, TH, GCLC, SORCS1, NSD1, MAPK8, SLC22A5,
NDUFB3, AGT, CPT2, PCCB, SERPINA1, GLUD1, HMGCS2, MTHFR, OTX2, MCCC1, NDUFAF2, NDUFA1, MPC1, GPC3, SOX3, RALBP1, RPAIN, NDUFS6, CRYL1, POU1F1, PHKA2, PPY, CYP21A2, GHR, PYGL,
LPL, PCK1, HESX1, SLC5A4, AKT2, ESRRA, NFKB2, GHSR, SLC5A2, UGDH, NDUFV2, CD36, CSF2, LAMC2, UQCRC2, GCDH, CPT1A, GRIN1, AGFG1, GPR161, GH1, RIPK1, BNC2, PROKR2, GCGR,
MEN1, GLP1R, PC, AAAS, GRIN2B, HRAS, CKB, HSD17B10, NNT, APC2, SLC25A20, IL1B, FOXRED1, ADRB2, TFAM, SLC2A1, ETFB, PNPO, INSR, GK, ELAVL1, NDUFA11, GHRH, EIF2AK3, IGFBP3,
CDH15, ABCC8, MPV17, DLD, DEPP1, POMC, GAD2, SUCLG1, OTC, NDUFAF1, CHGA, TIMMDC1, NDUFS2, GALT, GSR, SLC16A1, HSD17B6, UCP2, EIF2S3, UQCRB, SLC2A4, CTDP1, INS, HMGCL, KDR,
KIT, AGL, CA5A, ARNT, KCNJ11, NDUFS4, CACNA1C, HADHA, ERO1A, SIRT6, HADH, APOE, SREBF1, ETFDH, FBP1, PTEN, BCKDHA, CYP2C8, TUBB3, GLI2, NDUFB9, TNF, PPP2R5D, ACADSB, UQCC3,
IGF2, CRH, MTO1, SH3BP1, SLC37A4, NDUFV1
